Organism: Nakaseomyces glabratus CBS 138
Source: Gene Ontology annotations
Aspect: cellular component
Evidence codes: IEA electronic annotation

Genes annotated directly (1):
- CAGL0F03091g: part of, IEA

Further genes annotated to more specific terms (4):
- CAGL0I07029g
- CAGL0K08294g
- KAR3 (Kar3p)
- VIK1 (Vik1p)

GO term: microtubule associated complex
Any multimeric complex connected to a microtubule.
Identifier: GO:0005875
Parent terms: is a protein-containing complex; part of microtubule cytoskeleton
Child terms with annotated genes: kinesin complex (3); dynein complex (2)
